ZNF525 (zinc finger protein 525)
Homo sapiens, ChEA3 tissue library, colon

Content: genes co-expressed with the factor in samples of this tissue

Co-expressed genes (300):
ZNF566, ZNF605, FER1L5, ZNF611, SLC71A3P, ZC3H12B, POLR1HASP, DTWD1, CHMP1B2P, ZNF808, ZC3H6, INTS6, ZNF765, ZNF154, ZNF816, ZNF345, ZNF701, ZNF28, ZNF549, SLC47A1, KCNE4, ZNF470, DUSP19, RP11-252A24.2, SBF2,
ZNF891, ZNF791, ZNF813, MAP3K15, ZNF675, CTD-2311M21.2, ZNF570, CCDC180, ANGEL2, AC156455.2, RP11-52B19.10, ZNF571, SUZ12P1, LASP1NB, ZNF383, FBXO24, RP11-1023L17.1, AC002429.5, ZBTB37, LRIG2, NSUN6, ZNF283, KIAA0825, TTC6, PUS7L,
RP1-274L7.4, ZNF19, SETMAR, CH17-472G23.2, ANKRD20A5P, MOCS3, DNAL1, PFN1P2, RP11-646I6.3, METTL21EP, RP11-504P24.3, CC2D2B, ZNF529, RICTOR, FAAP24, KCNB1, RP11-586D19.1, PKD2L2, ZNF280D, ZNF761, CARD14, ACSL6, FRRS1L, RP11-526A4.1, VDAC1P8,
LINC00680, TAB3, RRN3P1, ZNF320, ZNF845, ZNF772, CECR7, WHAMMP3, SCN1A, ALG10B, DMAC2L, GOLGA8R, TPTE2P2, BX004987.1, GPALPP1, ZNF480, TMC3, TMEM17, RP11-455G16.1, ZNF780B, ZFP30, ZFP14, ZNF969P, MAGI2, RP11-515E23.1,
ZNF160, EYS, C2orf92, SYT16, AP4S1, BAZ2B, YIPF4, EPB41L4A, GTF2IP7, LRCH3, KANSL1L, ZNF385C, ZNF486, ZC3H10, RP11-15B24.5, ZNF141, ZNF788P, HEATR4, SERTAD4BP, SCAND2P, ANKEF1, ABCB5, LRP2BP, ANKRD18DP, ZNF333,
DLEU1, INSL6, CDC20B, ZNF264, IPO5P1, CCDC200, TPTEP1, GUSBP2, ZNF766, KIF27, RP11-124L9.2, ZNF674, AC005154.7, CYP20A1, TPTE2P6, SYN3, AP3B2, XKR4, SHPRH, PLEKHA5, NFX1, RP11-381O7.3, PEX5L, AC129778.2, PPIP5K2,
HMGN2P46, LRRC37BP1, LCORL, MPV17L, TEX9, CSPG4P12, DNAJB13, TAC4, SLC16A10, ZNF573, SRGAP1, ERICH3, ANKRD30BP2, PRDM5, USP49, TYW5, SLC9B1, SNX18P3, RP11-454P7.3, ERCC4, SMAD2, GPR37L1, CCDC144NL, RP11-9J18.1, FRK,
ZNF774, TPH1, GOLGA2P11, RP5-1063M23.3, TCTN2, BCORP1, RP11-453N18.1, SLITRK5, RP3-449O17.1, KIAA2012, ZNF506, MRPS31P5, AC093642.5, ABRAXAS1, FBXL4, TUNAR, TRIM13, PDP2, ZNF527, KCNAB3, KRABD5, CACNB2, ZNF562, HOMER2, UBE2Q2P2,
PPP5D1P, CCDC171, NOS2P3, ZNF548, ACOT11, RTL1, ZNF670-ZNF695, TMEM116, RP11-507M3.1, ZNF850, TIMM23B, MDM4, RRN3P3, ZNF83, ADCY2, PXMP4, DGKH, ZNF80, KCNC4, LLNLF-187D8.1, ZNF250, RP11-480I12.9, EFHB, ZNF814, RP11-15H20.8,
RP11-167N24.3, MBL1P, RP11-574E24.3, CA5B, HMBOX1, AMZ1, GK5, THUMPD1, TSGA13, ULK2, RP3-454G6.2, FAM86B3P, ZNF432, EFCAB3, PGBD4, PDE11A, MTO1, GTF2IP12, NANOG, TFDP2, CDH9, SSTR2, RP11-726G1.1, CCDC125, DENND6A,
HELZ, ZNF268, IGSF5, PIAS2, CATSPER2, ZNF417, FAM228B, POU5F2, AL023806.1, DPY19L2P2, RP11-177B4.1, AC005281.1, CLN5, AGO3, RSRC1, ZNF441, ASPA, IFT38, TTC34, CYP17A1, CHST6, CCDC127, RNF115, CBR4, CROCCP3,
ZNF442, TOR1AIP2, NPAP1, ANKRD20A19P, CEP41, SHISAL2A, SLC30A4, ZNF839, LIMD1, POC1B, LRRC37A, L3MBTL1, RHEX, ZNF426, TRIM56, TTC7B, TMEM182, WTIP, ZNF736, ZNF253, SEPTIN14P19, ZNF519, HELB, LINC01347, YAF2
